endopolyphosphatase activity
Schizosaccharomyces pombe, Gene Ontology annotations

Catalysis of the reaction: polyphosphate + n H2O = (n+1) oligophosphate. The product contains 4 or 5 phosphate residues.

Identifier: GO:0000298
Parent terms: is a pyrophosphatase activity
Aspect: molecular function
Evidence codes: IBA biological aspect of ancestor; IEA electronic annotation; ISO sequence orthology; ISS sequence or structural similarity

Genes annotated directly (2):
- SPOM_SPBC713.07C (polyphosphatase): enables, IEA; ISS; IBA
- SPOM_SPCC1840.07C (phosphoprotein phosphatase): enables, ISO
